# oocyte development (GO:0048599)

Organism: Caenorhabditis elegans
Source: WormEnrichr library GO Biological Process AutoRIF
Set type: genes linked to the term through PubMed papers that mention both

Genes (198):
spe-11, lig-4, lin-12, jun-1, tiar-1, ddb-1, vps-33.2, fog-3, cgh-1, puf-3, spn-4, algn-7, hlh-29, C28F5.4, fos-1, fog-1, F15E6.3, sptf-3, apx-1, inx-8, fln-1, fog-2, spd-1, laf-1, oma-1,
fbf-1, fem-3, puf-8, pash-1, rab-7, klp-15, egg-3, cash-1, nmy-1, wee-1.3, cdc-25.3, gcn-1, let-418, ppk-1, cdt-2, mrpl-36, spe-10, him-3, sacy-1, itr-1, ife-3, let-607, kcc-2, hsr-9, acr-16,
fbf-2, inx-14, lfe-2, hlh-25, cacn-1, mep-1, gpx-3, abcf-3, lin-40, perm-1, trd-1, cyl-1, lin-41, inx-9, inx-21, rab-5, oma-2, ptc-1, puf-5, wdr-5.1, egg-2, cyb-3, cdc-25.2, pab-1, glh-1,
ife-1, unc-63, let-23, drh-3, klp-18, inx-12, stt-3, mex-3, spe-44, unc-29, cgt-1, fem-1, lsy-27, vha-19, cdc-48.1, egrh-1, spe-38, sir-2.1, sepa-1, ptc-2, ddo-3, inx-22, gpx-5, sand-1, htz-1,
mdl-1, hsp-1, zif-1, mog-3, ipp-5, rrf-1, daf-2, mel-46, glp-1, lin-15B, lin-53, dgtr-1, egg-4, glp-4, cdt-1, mel-11, spr-1, ctn-1, egl-17, eri-1, mbk-2, zen-4, ifet-1, ego-1, egg-5,
cdc-25.1, ani-1, cgt-2, pie-1, abi-1, toca-1, vps-33.1, gld-1, gpx-2, dod-24, rbpl-1, cbd-1, acs-4, ksr-2, meg-1, F46C5.9, tra-2, egg-1, tra-1, vab-1, cul-4, pos-1, gld-2, sip-1, cgt-3,
taf-4, kin-18, vpr-1, exp-1, rme-2, spe-15, wsp-1, ife-5, ari-1.1, klp-16, twk-1, chd-3, cdk-1, atz-1, gld-3, clec-60, htas-1, folt-1, cyd-1, sup-26, daf-16, ekl-1, swm-1, ced-9, slo-1,
abts-1, rnp-3, egl-1, daf-18, piga-1, ribo-1, ajm-1, sem-5, chs-1, wve-1, rnp-8, pup-2, vbh-1, unc-38, ubc-18, gck-1, algn-8, mpk-1, wdr-5.2, toca-2, gpx-1, ifg-1, spe-41
